positive regulation of TORC1 signaling
Bos taurus, Gene Ontology annotations

Any process that activates or increases the frequency, rate or extent of TORC1 signaling.

Identifier: GO:1904263
Synonyms: positive regulation of TORC1 signal transduction; up regulation of TORC1 signal transduction; up regulation of TORC1 signaling; up-regulation of TORC1 signal transduction; up-regulation of TORC1 signaling; upregulation of TORC1 signal transduction
Parent terms: is a positive regulation of TOR signaling; is a regulation of TORC1 signaling
Regulates: positively regulates TORC1 signaling
Aspect: biological process
Evidence codes: IBA biological aspect of ancestor; IEA electronic annotation; ISS sequence or structural similarity

Genes annotated directly (7):
- AKT1 (AKT serine/threonine kinase 1): involved in, IEA; ISS
- RHEB (Ras homolog, mTORC1 binding): involved in, IBA; ISS
- LAMTOR2 (late endosomal/lysosomal adaptor, MAPK and MTOR activator 2): involved in, ISS; IBA; IEA
- LAMTOR4 (late endosomal/lysosomal adaptor, MAPK and MTOR activator 4): involved in, IEA; ISS
- ATP6V0D1 (ATPase H+ transporting V0 subunit d1): involved in, IEA; ISS
- USP4 (ubiquitin specific peptidase 4): involved in, ISS; IEA
- FLCN (folliculin): involved in, ISS; IBA; IEA

Genes annotated directly: involved in, IBA; IEA (7):
- GPR137B (G protein-coupled receptor 137B)
- RRAGB (Ras related GTP binding B)
- MIOS (meiosis regulator for oocyte development)
- LOC507930 (ras-related GTP-binding protein C-like)
- WDR24 (WD repeat domain 24)
- RRAGD (Ras related GTP binding D)
- OTUD5 (OTU deubiquitinase 5)

Genes annotated directly: involved in, IEA (24):
STAMBPL1, SRC, ATP6V1D, PIP4P1, FNIP2, SAMTOR, CLEC16A, WDR59, SYK, LARS1, FNIP1, OGT, CASTOR1, RPS6KB1, CUL3, PIH1D1, SLC38A9, KLHL22, RNF167, TBK1, SRMS, RRAGC, EP300, MAT2A

Genes annotated directly: involved in, IBA (6):
G3N118, GPR137, LOC132345539, LOC539009, RHEBL1, USP32

Genes annotated directly: involved in, ISS; IBA (5):
- RRAGA (Ras related GTP binding A)
- PIM1 (Pim-1 proto-oncogene, serine/threonine kinase)
- LAMTOR5 (late endosomal/lysosomal adaptor, MAPK and MTOR activator 5)
- SEH1L (SEH1 like nucleoporin)
- LAMTOR3 (late endosomal/lysosomal adaptor, MAPK and MTOR activator 3)

Genes annotated directly: involved in, ISS (5):
LAMTOR1, ATP6V1A, ATP6V0C, SEC13, ATP6AP1
